microRNA set: PML body organization (GO:0030578)
Species: Mus musculus
Database: miEAA, GO Annotations indirect mature

microRNAs (19):
mmu-miR-124-3p, mmu-miR-129-5p, mmu-miR-136-5p, mmu-miR-148a-3p, mmu-miR-148b-3p, mmu-miR-152-3p, mmu-miR-155-5p, mmu-miR-1960, mmu-miR-1a-3p, mmu-miR-222-3p, mmu-miR-223-3p, mmu-miR-24-3p, mmu-miR-326-3p, mmu-miR-329-3p, mmu-miR-342-3p, mmu-miR-344f-5p, mmu-miR-362-3p, mmu-miR-466i-3p, mmu-miR-541-5p
